co-receptor binding (GO:0039706)
Mus musculus, miEAA, GO Annotations indirect mature

microRNAs (25):
- mmu-miR-106b-5p
- mmu-miR-122-5p
- mmu-miR-129-5p
- mmu-miR-136-5p
- mmu-miR-15a-5p
- mmu-miR-16-5p
- mmu-miR-17-5p
- mmu-miR-185-5p
- mmu-miR-1894-5p
- mmu-miR-1897-5p
- mmu-miR-1969
- mmu-miR-20a-5p
- mmu-miR-27a-3p
- mmu-miR-324-3p
- mmu-miR-3473a
- mmu-miR-3473c
- mmu-miR-362-5p
- mmu-miR-378b
- mmu-miR-501-5p
- mmu-miR-541-5p
- mmu-miR-687
- mmu-miR-692
- mmu-miR-741-3p
- mmu-miR-882
- mmu-miR-9-5p
